Set: cleavage furrow formation (GO:0036089)
Species: Danio rerio
Database: FishEnrichr library GO Biological Process GeneRIF
Set type: genes linked to the term through PubMed papers that mention both

Genes (10):
- aurkb (aurora kinase B)
- gpx4a (glutathione peroxidase 4a)
- gpx4b (glutathione peroxidase 4b)
- mid1ip1l (MID1 interacting protein 1, like)
- myo1b (myosin IB)
- myo1cb (myosin Ic, paralog b)
- orai1b (ORAI calcium release-activated calcium modulator 1b)
- racgap1 (Rac GTPase activating protein 1)
- stim1a (stromal interaction molecule 1a)
- stim1b (stromal interaction molecule 1b)
